Gene set: NFE2L2 22581777 ChIP-Seq LYMPHOBLASTOID Human
Species: Homo sapiens
Database: Enrichr library ChEA 2022
Study: PMID:22581777
Set type: target genes near binding peaks of a transcription factor in ChIP experiments
Resource: https://maayanlab.cloud/chea3/

Genes (425):
AAK1, ABCC12, ABHD2, ABHD4, ABLIM1, ACAP3, ACO1, ACTN4, ADAM17, ADAM22, ADAMTS6, ADAT2, ADRM1, AIMP2, AKAP11, AKR1D1, ALDH3A1, ALDOA, ALPK2, ALS2, ALX1, AMBP, AMOT, ANKLE2, ANKRD30BL,
ANKRD46, ANO10, ANP32A, APOBEC3H, APOO, APPBP2, ARHGAP25, ARID1B, ARK2C, ASB2, ASB8, ASTN2, ATL3, ATP2C1, ATXN1, AURKB, AZIN1, B3GNT5, B4GALNT1, BACH2, BCL2L11, BICD1, BID, BLK, BLMH,
BMP4, CABIN1, CADM1, CAMK2D, CAPNS1, CBX4, CBX6, CCDC54, CCDC66, CCDC69, CCDC90B, CCDC91, CCT8L2, CD274, CDCP1, CDH5, CDH6, CDK17, CDKN1A, CDV3, CDYL, CELF2, CEP120, CEP135, CEP85,
CHAF1B, CHST15, CLDND2, COL25A1, COL4A1, COL8A1, COLEC12, COMMD9, COPS7A, CORO2B, CPNE4, CRIM1, CSF3, CTIF, CTSC, CWC25, CWC27, CWH43, CX3CR1, DCN, DCUN1D2, DCUN1D4, DEFB113, DENND4A, DENND5A,
DGKZ, DHX57, DIP2A, DLGAP1, DLGAP5, DNAJB6, DNASE1L3, DNMT3L, DRC8, DTHD1, DUSP1, DUSP22, DUSP5, DYRK1A, E2F2, EEFSEC, EHBP1, ELOVL1, EMP2, ENPP6, ENTHD1, ETV6, EXOC2, EXPH5, EXT2,
FAM120A, FAM53B, FBXL17, FBXO43, FEM1B, FERMT3, FGD2, FGF11, FNBP1, FNDC3B, FOXK1, FRMD5, FRRS1, FTH1, G3BP1, GABARAPL1, GALNT2, GAPDH, GJA3, GMDS, GORASP2, GPR161, GRHPR, GRIK4, GRM1,
GRN, GRPR, GSTA4, GTF2A1, GTF2E2, GTF2H1, GYPC, HCG22, HEPH, HEXA, HIBADH, HPD, IDE, IDS, IER5L, IFT27, IGLL5, IL12A, IL1R2, ILDR1, ILDR2, INPP4B, IPCEF1, IRAK1, IRF1,
IRX2, ITGB8, ITPR2, ITPRIP, ITSN2, KAT5, KAT6B, KCMF1, KCNJ15, KCNN1, KCTD11, KCTD20, KHDRBS3, KIAA1217, KIF3C, KITLG, KL, KLHL31, LAMTOR2, LAPTM5, LGALS3, LHFPL2, LHX1, LHX2, LMO1,
LPIN1, LRFN3, LRP12, LRRK1, LRRN2, MAL, MAML2, MAPKAP1, MAST2, MBP, MCFD2, MED29, MEGF11, METTL9, MGLL, MICU1, MID1IP1, MIER1, MLN, MMP7, MPDZ, MPEG1, MT2A, MTFP1, MTMR14,
MVP, MYO18B, MYO1E, NCAPD2, NCOA7, NCOR2, NDUFV2, NEK1, NENF, NFATC1, NFE2L1, NIN, NKAIN2, NLN, NMNAT2, NOL3, NQO2, NR1D1, NR1I2, NR2C2, NR2F2, NR3C1, NRG3, ODF1, ONECUT3,
OR9A4, OSBPL3, PAPSS1, PARN, PCNT, PDE8A, PFKP, PFN1, PGD, PHC3, PIEZO1, PKIG, PLA2G2D, PLA2G4A, PLA2G6, PLCD1, PLEK, PLEKHF1, PLEKHF2, PLK3, PMS1, PNRC1, POGK, POLI, POLM,
POMP, POR, POU3F1, PPP1R15B, PPP1R37, PPP4R1, PRC1, PRPSAP2, PSMD11, PSMD4, PSMD6, PTGS1, RAB31, RAB33A, RABGGTB, RAD51B, RBM14-RBM4, RBM27, RBM38, RBM47, RBMS3, RC3H1, RCC2, RD3, RGS3,
RHOA, RNF11, RNF139, RNF213, RPLP1, RPRM, RPS27A, RPS3A, RPS6KA2, RREB1, RUNX1, S1PR1, S1PR2, SCARA5, SCRN2, SCUBE3, SDCCAG8, SEMA6A, SEPHS1, SETD7, SETX, SFMBT2, SFXN5, SGMS1, SH3BP5,
SHROOM3, SIAH2, SIK3, SIPA1, SKOR1, SLC12A8, SLC16A6, SLC25A35, SLC2A1, SLC35F3, SLC35G1, SLC35H1, SLC44A3, SLC7A5, SMARCA4, SMG6, SNX18, SOD1, SPAG6, SPARC, SPATS2, SPEN, SPHK2, SPINK2, SPRY3,
SPSB1, SRC, SRRM1, ST3GAL2, ST8SIA2, STAT1, STK10, STK3, STON2, STRBP, STXBP5L, SUB1, SURF4, SUSD1, SYNJ2, SYT1, SZT2, TACC1, TADA1, TALDO1, TBC1D12, TBC1D22A, TCEANC, TES, TGIF1,
TINAG, TKT, TLE4, TLK1, TM4SF20, TMC1, TMCC1, TMEFF2, TMEM119, TMEM132D, TMEM217, TMSB15B, TMSB4X, TNFAIP2, TNFAIP3, TNIP1, TNIP2, TRAFD1, TRIM9, TRPV3, TSPAN17, TTYH1, TUBA1C, TXNDC11, UBE2D2,
UBE2E2, UBXN6, UCN3, ULBP2, VCF1, VPREB1, VRK2, WDR75, WDR81, WNT7B, XCL2, XPOT, YWHAG, YWHAZ, ZBTB38, ZBTB46, ZDHHC19, ZFAND5, ZFAT, ZGPAT, ZNF143, ZNF365, ZNF438, ZNF516, ZNF746
